GO term: protein deacetylation
Species: Bos taurus
Database: Gene Ontology annotations
Description: The removal of an acetyl group from a protein amino acid. An acetyl group is CH3CO-, derived from acetic [ethanoic] acid.
Identifier: GO:0006476
Synonyms: protein amino acid deacetylation
Parent terms: is a protein deacylation
Child terms with annotated genes: peptidyl-lysine deacetylation (1)
Aspect: biological process
Evidence codes: ISS sequence or structural similarity

Shown not to apply (1):
- SIRT5 (sirtuin 5): involved in, ISS

Further genes annotated to more specific terms (1):
SIRT4
